GO Biological Process GeneRIF Predicted zscore
Organism: Drosophila melanogaster
Source: FlyEnrichr
Each entry lists genes predicted for the term from their co-expression with genes already linked to it.

## positive regulation of Notch signaling pathway (GO:0045747)
Genes: chm, mnb, ADD1

## positive regulation of cell cycle (GO:0045787)
Genes: Prp40, Chro, His2Av, Ada3, CoRest, gro

## positive regulation of cell cycle process (GO:0090068)
Genes: pzg, Chro, Prp40

## positive regulation of cytoplasmic translation (GO:2000767)
Genes: pds5

## positive regulation of endocytosis (GO:0045807)
Genes: Pak3, Rok, mop, l(2)gd1, pds5, Hem, RhoGEF2, Khc

## positive regulation of endopeptidase activity (GO:0010950)
Genes: feo, Nup154, Rbf, pav, nito, woc, Prat

## positive regulation of programmed cell death (GO:0043068)
Genes: Src42A, Lam

## positive regulation of protein ubiquitination (GO:0031398)
Genes: pzg, jumu, Lam

## pre-mRNA catabolic process (GO:1990261)
Genes: spn-E, pins, Nup98-96

## pre-mRNA cleavage required for polyadenylation (GO:0098789)
Genes: Dis3, Cap-D2, BubR1, Prp40

## proteasome assembly (GO:0043248)
Genes: pav, Cap-D2, Nup154, Klp61F, feo, Sym, CoRest, rig

## protein O-linked glycosylation (GO:0006493)
Genes: wls, mth, exd, CtBP, alpha-Cat, Uba2

## protein autophosphorylation (GO:0046777)
Genes: Prp40, FLASH, BubR1, CoRest, Chro

## protein complex oligomerization (GO:0051259)
Genes: Mps1, jub, inc, Kat60

## protein deacetylation (GO:0006476)
Genes: BubR1, Chro

## protein demethylation (GO:0006482)
Genes: Prp40, CoRest, Chro, pnut

## protein dephosphorylation (GO:0006470)
Genes: nito, CoRest, Prp40

## protein destabilization (GO:0031648)
Genes: fs(1)h, kuz, Ino80, mld

## protein export from nucleus (GO:0006611)
Genes: Nup154, BubR1, Sym, pav, PolG1, emb

## protein localization (GO:0008104)
Genes: Pabp2, HmgD, Wnt5, Lam, Src42A, Su(var)205

## protein localization to heterochromatin (GO:0097355)
Genes: Bub3, Caf1-55, Ran, CoRest, polo, Prp40, asun

## protein localization to kinetochore (GO:0034501)
Genes: Ran, Klp67A, Incenp, ball, dup, asl

## protein localization to organelle (GO:0033365)
Genes: BubR1, hyx

## protein ubiquitination (GO:0016567)
Genes: pzg, Chro, Ino80, nito, BubR1, Cap-D2, XNP, CoRest

## protein-DNA complex assembly (GO:0065004)
Genes: Caf1-55, CoRest, Prp40, Cap-D2, egg, BubR1, Uba2

## recombinational repair (GO:0000725)
Genes: BubR1, CoRest, ball, polo, Ote, Ran, Bub3

## regulation of ATPase activity (GO:0043462)
Genes: BubR1, Cap-D2, Klp61F, CoRest, Chro, Sym

## regulation of DNA biosynthetic process (GO:2000278)
Genes: Spc105R, jumu, fs(1)h, nito, pds5, pzg, Ge-1

## regulation of DNA repair (GO:0006282)
Genes: CoRest, Klp67A, phr6-4, Mcm10

## regulation of DNA replication (GO:0006275)
Genes: BubR1, pav

## regulation of GTPase activity (GO:0043087)
Genes: BubR1, Klp61F, pav

## regulation of MAPK cascade (GO:0043408)
Genes: Pak, Kat60, drosha, pins

## regulation of Notch signaling pathway (GO:0008593)
Genes: CtBP, pzg, shg, Chro, Wnt5, jumu, chm

## regulation of Rab protein signal transduction (GO:0032483)
Genes: alpha-Cat, CtBP, mts, exd, FRG1

## regulation of TOR signaling (GO:0032006)
Genes: BubR1, CoRest, Prp40

## regulation of TORC1 signaling (GO:1903432)
Genes: Sym, pds5, Nup154, Ge-1, cnk, Spc105R, rod

## regulation of apoptotic signaling pathway (GO:2001233)
Genes: l(2)gl, shg, mew, sl, mth, IKKepsilon, Elp3

## regulation of appetite (GO:0032098)
Genes: Orco, ss, Or92a, Obp69a, Or47b, Prp40, HnRNP-K, Or42b

## regulation of catalytic activity (GO:0050790)
Genes: Nup154, pds5, BubR1, Spc105R, PolH

## regulation of cell cycle phase transition (GO:1901987)
Genes: Nup154, nito, feo, pds5, Spc105R, rig

